GO term: nitric-oxide synthase regulator activity
Species: Mus musculus
Database: Gene Ontology annotations
Description: Binds to and modulates the activity of nitric oxide synthase.
Identifier: GO:0030235
Synonyms: nitric oxide synthase regulator activity
Parent terms: is a enzyme regulator activity
Child terms with annotated genes: nitric-oxide synthase inhibitor activity (4)
Aspect: molecular function
Evidence codes: IDA direct assay; IEA electronic annotation; ISO sequence orthology; ISS sequence or structural similarity

Genes annotated directly (5):
- Akt1 (Akt serine/threonine kinase 1): enables, IEA; ISO
- Hsp90aa1 (heat shock protein 90, alpha (cytosolic), class A member 1): enables, IDA PMID:12855682; IEA; ISO
- Actb (actin, beta): enables, IEA; ISO
- Ddah1 (dimethylarginine dimethylaminohydrolase 1): enables, ISO
- Hsp90ab1 (heat shock protein 90 alpha (cytosolic), class B member 1): enables, ISS

Genes annotated directly: enables, ISO; IEA (4):
Calm1, Calm2, Calm3, Dynll1

Further genes annotated to more specific terms (2):
- Cav1 (caveolin 1, caveolae protein)
- Atp2b4 (ATPase, Ca++ transporting, plasma membrane 4)
